# regulation of histone methylation (GO:0031060)

Organism: Caenorhabditis elegans
Source: WormEnrichr library GO Biological Process AutoRIF Predicted zscore
Set type: genes predicted for the term from their co-expression with genes already linked to it

Genes (200):
adr-1, alg-2, ani-1, apc-1, asd-1, atm-1, attf-2, bath-9, baz-2, bet-2, bltp-2, bmk-1, brf-1, C01G6.3, C04A11.2, C05D9.7, C09E7.4, C17E4.20, C35E7.5, C39B5.2, C52B9.8, cam-1, capg-1, cbp-1, cdc-14,
cdc-25.2, cdc-5L, cdh-4, cdk-4, cdl-1, cdt-1, cec-5, cec-8, ced-4, ced-9, ceh-58, ceh-86, cfz-2, chd-1, chd-3, chd-7, chdp-1, cht-1, citk-1, citk-2, cnt-2, coh-1, ctr-9, cyb-1, cyk-4,
dcr-1, dpff-1, dpy-21, dpy-22, dpy-26, dpy-27, ebax-1, edc-4, EEED8.15, efl-1, emb-5, epc-1, epg-7, eya-1, F12F6.1, F16B12.6, F28H6.4, F31A3.5, F33E2.5, F44F1.6, F46H5.4, F48F7.6, F52D10.2, F53H1.4, F54D5.5,
fbxc-51, fcd-2, gei-4, gei-6, gid-1, ham-3, hcp-6, hel-1, him-1, his-72, hlh-2, hmg-1.2, hmp-1, hmr-1, hrpa-1, hst-6, htz-1, igcm-3, inx-2, inx-3, isw-1, jhdm-1, jmjd-2, K04G7.1, kle-2,
knl-2, let-418, let-502, let-526, lin-15B, lin-35, lin-53, lin-65, lin-66, lsd-1, lsy-12, lsy-2, mab-20, mbk-2, mcd-1, mcm-7, mec-8, mes-4, mig-14, mis-12, mix-1, mrg-1, noca-1, nono-1, nrd-1,
nrde-3, panl-3, pap-1, pbrm-1, pcmd-1, phf-10, phf-15, pig-1, pkn-1, pola-1, pqe-1, pqn-21, pqn-65, prp-8, R09F10.3, rad-54.L2, rbr-2, rgr-1, rif-1.1, rig-4, sax-3, scc-1, scc-3, sdc-1, sdn-1,
sex-1, sftb-1, smc-3, smc-4, smk-1, smrd-1, snfc-5, sop-2, spat-3, spdl-1, spr-3, spr-5, sur-2, swan-1, swsn-1, swsn-4, swsn-6, swsn-7, swsn-9, sys-1, T05H10.4, T09B4.5, T26C12.3, taf-1, taf-3,
tag-294, tam-1, tba-1, teg-4, top-1, top-2, tres-1, trr-1, ubc-3, ubr-5, unc-37, unc-40, unc-84, W05H9.2, wnk-1, xnp-1, xpo-1, Y42H9AR.4, zen-4, ZK1053.4, ZK154.5, ZK484.3, ztf-11, ztf-18, ztf-8
